Disease: Recurrent hepatitis
Species: Homo sapiens
Database: DisGeNET, all sources
UMLS: C3887641
Class: Disease or Syndrome

Score below 0.1, mostly text-mined (35):
- IFNL3 (interferon lambda 3)
- HLA-DRB1 (major histocompatibility complex, class II, DR beta 1)
- APOE (apolipoprotein E)
- IFNA2 (interferon alpha 2)
- IFNG (interferon gamma)
- EIF2AK3 (eukaryotic translation initiation factor 2 alpha kinase 3)
- RBM45 (RNA binding motif protein 45)
- AGT (angiotensinogen)
- CCR5 (C-C motif chemokine receptor 5)
- ACE (angiotensin I converting enzyme)
- CXCR3 (C-X-C motif chemokine receptor 3)
- HLA-DQB1 (major histocompatibility complex, class II, DQ beta 1)
- IFNGR1 (interferon gamma receptor 1)
- IL2RA (interleukin 2 receptor subunit alpha)
- IL4 (interleukin 4)
- IL6 (interleukin 6)
- IL10 (interleukin 10)
- ISG20 (interferon stimulated exonuclease gene 20)
- ITGA2 (integrin subunit alpha 2)
- ITGAM (integrin subunit alpha M)
- KIR2DL2 (killer cell immunoglobulin like receptor, two Ig domains and long cytoplasmic tail 2)
- KIR2DL3 (killer cell immunoglobulin like receptor, two Ig domains and long cytoplasmic tail 3)
- KRAS (KRas proto-oncogene, GTPase)
- MTHFR (methylenetetrahydrofolate reductase)
- PAEP (progestagen associated endometrial protein)
- CCL3L1 (C-C motif chemokine ligand 3 like 1)
- TGFB1 (transforming growth factor beta 1)
- TLR3 (toll like receptor 3)
- TNF (tumor necrosis factor)
- CABIN1 (calcineurin binding protein 1)
- IL22 (interleukin 22)
- FOXP3 (forkhead box P3)
- NBAS (NBAS subunit of NRZ tethering complex)
- NT5C1A (5'-nucleotidase, cytosolic IA)
- KIR2DS2 (killer cell immunoglobulin like receptor, two Ig domains and short cytoplasmic tail 2)
